Organism: Caenorhabditis elegans
Source: WormEnrichr library Coexpression Predicted GO Biological Process 2018
Set type: genes predicted for the term from their co-expression with genes already linked to it

Genes (200):
acl-8, acly-2, agef-1, ama-1, apc-17, atx-2, bre-3, C01F1.6, cand-1, cars-1, cdc-37, cdc-48.1, cdc-48.2, cdk-12, ced-3, cept-2, cgh-1, chc-1, clh-5, cmtr-1, cnt-1, cogc-1, cogc-4, copa-1, copb-1,
copb-2, copg-1, cpb-1, cra-1, csr-1, cul-3, cye-1, cyld-1, dab-1, dagl-2, daz-1, ddl-2, dhhc-7, dhhc-8, dna-2, dog-1, ears-1, ect-2, eel-1, eelo-2, efa-6, egl-45, ego-2, eif-3.B, elli-1,
epg-3, erfa-3, F22G12.4, F26F2.7, F44E7.4, farl-11, fkb-6, fln-1, fzr-1, gap-3, gfat-1, gla-3, gld-1, gld-4, gmps-1, gpa-16, gsy-1, hcp-1, hecd-1, hip-1, hpo-11, hpo-29, hrde-1, hrpk-1, hsp-1,
hsp-4, hsp-6, hsp-90, ife-3, ima-3, imb-3, ints-1, K12D12.5, kars-1, kin-4, laf-1, let-711, lin-36, lin-41, lin-45, lip-1, luc-7L3, M04F3.5, marc-6, mars-1, max-2, mel-28, men-1, mrck-1, mrp-4,
mrp-7, msh-6, nhl-2, nmy-2, nos-3, npp-14, npp-7, npp-9, nprt-1, nsun-2, ntl-3, ntl-4, pab-1, pad-1, par-3, par-4, pcf-11, pifk-1A, pigk-1, pigw-1, pitr-1, plk-2, ppfr-4, pph-5, ppw-1,
prg-1, psme-4, pup-2, pygl-1, R06F6.8, rabx-5, rde-12, rfgp-2, rga-3, rga-4, rle-1, rme-8, rnp-8, rpn-1, rpn-2, rpn-6.2, rrf-3, scc-2, sdha-2, sec-16A.1, sec-23, sec-31, sep-1, set-9, skih-2,
skn-1, snf-6, snf-9, snrp-200, spe-41, spk-1, sqd-1, ssl-1, sut-2, T04A8.7, taf-6.2, tars-1, tat-3, tat-5, tbc-20, tfg-1, tftc-1, thum-1, top-3B, tsg-101, tsn-1, ttc-7, uba-1, uba-2, ubc-26,
ubr-1, unc-11, unc-116, unc-60, uso-1, vbh-1, vps-15, vps-35, vps-54, wago-4, wars-1, wee-1.3, wip-1, wrn-1, wve-1, xpd-1, Y41D4A.4, Y54E2A.4, Y57A10A.31, Y59C2A.2, ZK858.6, znfx-1, zwl-1, zyg-8, zyg-9

Gene set: regulation of fertilization (GO:0080154)
